Parkinsonism, Juvenile
Homo sapiens, Enrichr library DisGeNET

Set type: genes associated with a disease
Resource: https://www.disgenet.org

Genes (41):
HTRA2 GDNF DNAJC6 EEF1A2 CTSC DRD2 PINK1 INS POLG LRRK2 PRKN ATP13A2 ALDH1A2 SLC30A10 GBA1 SNCA SYNJ1 LRP2 SLC6A3 GCH1 SLC18A2 PARP1 RAB39B PRKRA DCTN1
PARK7 ATP1A3 MAPT DDC MCF2L PRL TH PRKCD FBXO7 MUL1 SPG11 PDYN ALDH1A1 GSR NGF CBLL2
